Organism: Homo sapiens
Source: GenCC gene-disease validity submissions

Genes (1):
- ODAD1 (outer dynein arm docking complex subunit 1): definitive (autosomal recessive, ClinGen) PMID:11907279 PMID:23261302; strong (autosomal recessive, Labcorp Genetics (formerly Invitae)) PMID:23261302 PMID:23261303; definitive (autosomal recessive, G2P) PMID:23261302 PMID:23261303

Disease: primary ciliary dyskinesia 20
Identifier: MONDO:0014030
